PMC7641822-12964 2020 669 MOESM10 ESM.xlsx-Unique In TenX-80 Elements Included Exclusively In TenX-MyoX UP
Homo sapiens, Enrichr library Rummagene signatures

Study: PMC7641822
Set type: gene sets mined from supplementary tables of open-access papers
Resource: https://rummagene.com/

Labelled up (83):
AEBP1, AFP, AGRN, AHSG, ALB, ALCAM, ALPL, BASP1, BGN, C3, CALD1, CCN1, CEMIP, COL12A1, COL1A1, COL1A2, COL3A1, COL4A2, COL6A1, COL6A2, COL6A3, COMP, CTSA, DCN, DPYSL3,
EDIL3, EPB41L2, F10, FBLN1, FLNA, FN1, GC, GREM1, HAPLN1, HBA1, HBA2, HSPG2, IGFBP3, IQGAP1, ITIH2, KRT10, KRT16, KRT2, KRT5, KRT6A, KRT6B, KRT6C, KRT9, LAMA4, LAMB1,
LAMC1, LIMA1, LOXL2, LTBP2, LUM, MFAP4, MFGE8, MMP2, NID1, NID2, PCOLCE, PLOD2, PRSS23, PSMA1, PSMA6, PXDN, RECK, SERPINE2, SFRP4, SLC1A5, SPARC, SYNE1, TAGLN, TGFBI, THBS1,
THBS2, TIMP2, TIMP3, TMED10, TNXA, TNXB, UGDH, VCAN
